Organism: Mus musculus (genes given as human orthologs)
Source: Harmonizome dataset MPO Gene-Phenotype Associations
Set type: phenotype
Association: gene-phenotype associations from phenotyping studies of knockout mice
Measurement: association by various assays depending on phenotype

Genes (92):
- ABCA1 (ATP binding cassette subfamily A member 1)
- ACTB (actin beta)
- ADIPOR2 (adiponectin receptor 2)
- AKAP9 (A-kinase anchoring protein 9)
- ANGPTL3 (angiopoietin like 3)
- AP2A2 (adaptor related protein complex 2 subunit alpha 2)
- APOA1 (apolipoprotein A1)
- APOB (apolipoprotein B)
- APOBEC1 (apolipoprotein B mRNA editing enzyme catalytic subunit 1)
- APOC3 (apolipoprotein C3)
- APOE (apolipoprotein E)
- BBS4 (Bardet-Biedl syndrome 4)
- CBX6 (chromobox 6)
- CCDC77 (coiled-coil domain containing 77)
- CDH23 (cadherin related 23)
- CEBPA (CCAAT enhancer binding protein alpha)
- CHD7 (chromodomain helicase DNA binding protein 7)
- CPE (carboxypeptidase E)
- CSPG4 (chondroitin sulfate proteoglycan 4)
- DARS2 (aspartyl-tRNA synthetase 2, mitochondrial)
- DBN1 (drebrin 1)
- FFAR4 (free fatty acid receptor 4)
- GCGR (glucagon receptor)
- GHR (growth hormone receptor)
- GPR12 (G protein-coupled receptor 12)
- HIF1AN (hypoxia inducible factor 1 subunit alpha inhibitor)
- HSD11B1 (hydroxysteroid 11-beta dehydrogenase 1)
- KCNE3 (potassium voltage-gated channel subfamily E regulatory subunit 3)
- KIT (KIT proto-oncogene, receptor tyrosine kinase)
- LDLR (low density lipoprotein receptor)
- LDLRAP1 (low density lipoprotein receptor adaptor protein 1)
- LEP (leptin)
- LEPR (leptin receptor)
- LIPA (lipase A, lysosomal acid type)
- LPIN1 (lipin 1)
- LPL (lipoprotein lipase)
- MALRD1 (MAM and LDL receptor class A domain containing 1)
- MBTPS1 (membrane bound transcription factor peptidase, site 1)
- MECP2 (methyl-CpG binding protein 2)
- MOGAT2 (monoacylglycerol O-acyltransferase 2)
- MRAP2 (melanocortin 2 receptor accessory protein 2)
- MTA1 (metastasis associated 1)
- MTTP (microsomal triglyceride transfer protein)
- MYO6 (myosin VI)
- MYO7A (myosin VIIA)
- MYSM1 (Myb like, SWIRM and MPN domains 1)
- NOS3 (nitric oxide synthase 3)
- NPC1L1 (NPC1 like intracellular cholesterol transporter 1)
- NR0B2 (nuclear receptor subfamily 0 group B member 2)
- NR1D1 (nuclear receptor subfamily 1 group D member 1)
- NR1H3 (nuclear receptor subfamily 1 group H member 3)
- NR2C2 (nuclear receptor subfamily 2 group C member 2)
- NSUN2 (NOP2/Sun RNA methyltransferase 2)
- OED
- OSTM1 (osteoclastogenesis associated transmembrane protein 1)
- P2RY13 (purinergic receptor P2Y13)
- PCSK9 (proprotein convertase subtilisin/kexin type 9)
- PITPNM1 (phosphatidylinositol transfer protein membrane associated 1)
- PLTP (phospholipid transfer protein)
- PON1 (paraoxonase 1)
- PON2 (paraoxonase 2)
- PRKAR2B (protein kinase cAMP-dependent type II regulatory subunit beta)
- PRKCI (protein kinase C iota)
- PRLHR (prolactin releasing hormone receptor)
- REG3G (regenerating family member 3 gamma)
- SAMD4A (sterile alpha motif domain containing 4A)
- SAR1B (secretion associated Ras related GTPase 1B)
- SCP2 (sterol carrier protein 2)
- SEC16B (SEC16 homolog B, endoplasmic reticulum export factor)
- SEC24A (SEC24 homolog A, COPII component)
- SERPINA12 (serpin family A member 12)
- SETD1A (SET domain containing 1A, histone lysine methyltransferase)
- SFRP5 (secreted frizzled related protein 5)
- SIRT3 (sirtuin 3)
- SLC16A2 (solute carrier family 16 member 2)
- SLC2A8 (solute carrier family 2 member 8)
- SLC3A1 (solute carrier family 3 member 1)
- SMYD2 (SET and MYND domain containing 2)
- SNAP47 (synaptosome associated protein 47)
- SOAT2 (sterol O-acyltransferase 2)
- STARD4 (StAR related lipid transfer domain containing 4)
- STK32A (serine/threonine kinase 32A)
- SYT1 (synaptotagmin 1)
- TBC1D10A (TBC1 domain family member 10A)
- TCEAL9 (transcription elongation factor A like 9)
- TLR2 (toll like receptor 2)
- TMC6 (transmembrane channel like 6)
- TRPC3 (transient receptor potential cation channel subfamily C member 3)
- UBE3B (ubiquitin protein ligase E3B)
- USP33 (ubiquitin specific peptidase 33)
- UTS2 (urotensin 2)
- XPNPEP1 (X-prolyl aminopeptidase 1)

Gene set: abnormal circulating ldl cholesterol level
any anomaly in the amount in the blood of the lipoprotein:cholesterol complex that transports cholesterol out of the arteries and around the body, for use by various tissues in normal bodily functions (Mammalian Phenotype Ontology, MP_0000181)
Link: http://www.informatics.jax.org/searches/Phat.cgi?id=MP:0000181
